Organism: Homo sapiens
Source: Human Phenotype Ontology gene annotations

Genes with this phenotype in their diseases (2):
- RSPH9 (radial spoke head component 9): primary ciliary dyskinesia 12 (OMIM:612650)
- RSPH4A (radial spoke head component 4A): primary ciliary dyskinesia 11 (OMIM:612649, 10/10)

Phenotype: Abnormal central microtubular pair morphology of respiratory motile cilia
A structural anomaly of the two central microtubules of motile cilia with a 9+2 microtubuluar configuration.
Identifier: HP:0012260
Parent terms: is a Abnormal respiratory motile cilium morphology
